Transcription factor: alr-1 (Homeobox ARX homolog alr-1)
Species: Caenorhabditis elegans
Database: TransmiR v3, ChIP-seq

Level 1: binding at a predicted promoter (20):
cel-mir-1824, cel-mir-1828, cel-mir-1830, cel-mir-2216, cel-mir-230, cel-mir-243, cel-mir-246, cel-mir-34, cel-mir-354, cel-mir-356a, cel-mir-51, cel-mir-52, cel-mir-53, cel-mir-5549, cel-mir-5550, cel-mir-5595, cel-mir-62, cel-mir-800, cel-mir-8209, cel-mir-84

Level 2: binding at a promoter supported by high-throughput data (5):
- cel-mir-54
- cel-mir-55
- cel-mir-2215
- cel-mir-56
- cel-let-7
